Organism: Mus musculus
Source: miEAA, miRBase Seed family mature

microRNAs (1):
mmu-miR-378b

microRNA set: UGGACUU
